Organism: Gallus gallus
Source: miEAA, miRBase Seed family mature

microRNAs (1):
- gga-miR-1654

microRNA set: UGCUGGU
